Gene set: positive regulation of transforming growth factor beta receptor signaling pathway (GO:0030511)
Species: Caenorhabditis elegans
Database: WormEnrichr library GO Biological Process AutoRIF Predicted zscore
Set type: genes predicted for the term from their co-expression with genes already linked to it

Genes (200):
flp-16, aex-3, fos-1, apl-1, egl-44, unc-9, hlh-30, pef-1, nhr-31, nhr-19, tps-1, jph-1, avr-14, magu-4, nhr-100, snt-4, T12A7.2, kin-2, aat-5, unc-83, vab-9, bam-2, pdfr-1, W09D6.5, sfxn-5,
hda-4, rcan-1, eat-16, twk-18, mvk-1, T01D3.3, myo-6, ptp-4A2, C15H9.9, rsbp-1, K05F1.6, kin-36, nep-21, saeg-1, dsh-1, ifbp-1, svop-1, let-756, T13H5.1, pat-12, cdk-14, spv-1, acy-1, dmsr-1, ras-1,
unc-13, scpl-1, mef-2, H10E21.5, smp-1, cnb-1, ckk-1, F54E4.3, unc-1, dmd-7, kin-1, atln-2, dmsr-7, K03A11.5, W05F2.4, unc-36, tpa-1, nep-26, F21D12.3, snf-11, pitp-1, kola-1, svh-5, Y47A7.2, unc-96,
maf-1, frm-3, acs-17, ceh-18, C02B10.3, egl-19, F49E2.5, C14A4.12, unc-43, ccb-1, F53A10.2, svh-2, F57A8.1, inx-5, daf-5, acy-3, F16F9.1, Y43E12A.2, elt-3, nac-3, snt-1, nhr-97, dlk-1, vha-13, egl-15,
F43B10.1, pkc-1, cal-5, let-23, T14B1.1, tax-6, ncx-2, nlg-1, soc-2, nkb-3, magu-2, rga-5, nhr-173, C46H11.10, nex-4, rgs-6, iff-2, DH11.5, rpl-11.2, unc-82, nhr-88, rfip-1, camt-1, nhr-40, lim-9,
tni-4, egl-8, dnj-20, kin-29, M117.1, F28C1.3, pph-1, csnk-1, dyc-1, tnt-4, uig-1, fkh-9, ipp-5, vha-19, F07H5.4, T06F4.1, T28D6.4, F47G9.4, clip-1, T10B10.4, lst-2, nfki-1, F14B8.6, F33G12.6, pqn-18,
mab-31, Y42A5A.1, Y54G2A.11, Y44A6D.3, egl-30, sipa-1, F32B5.7, nhr-1, inx-17, efn-2, F42C5.9, nnt-1, pqn-89, F49E2.2, mca-2, atgp-1, Y34B4A.4, klu-1, ztf-27, M02E1.1, sup-1, T19C3.4, F26F12.3, F13C5.5, F46G10.2,
hlh-11, asd-2, gei-15, gar-3, inx-1, hif-1, C09D4.1, fbxl-1, cdgs-1, C06E7.2, mmad-1, K02A6.3, W06H8.6, unc-103, plc-1, tom-1, C18D11.1, sem-4, unc-49, ZC190.4, ist-1, arrd-17, nhr-14, unc-15, pqn-62
